Organism: Danio rerio
Source: ZFIN single-gene phenotypes, by affected structure or process
Aspect: zebrafish anatomy

Genes whose perturbation gives this phenotype (20):
- rpl5a (ribosomal protein L5a): (decreased amount) AB + MO1-rpl5a ZDB-PUB-160311-5
- tmprss6 (transmembrane serine protease 6): (decreased amount) WT + MO1-tmprss6 ZDB-PUB-110207-19
- smarca1 (SNF2 related chromatin remodeling ATPase 1): (decreased amount) TU + MO1-smarca1 ZDB-PUB-140101-31
- ltv1 (LTV1 ribosome biogenesis factor): (decreased amount) ltv1<swu54/swu54> (TU) ZDB-PUB-211026-10
- spi1b (Spi-1 proto-oncogene b): (increased amount) WT + MO5-spi1b ZDB-PUB-090116-21
- runx1 (RUNX family transcription factor 1): (absent) WT + MO2-runx1 + MO3-runx1 ZDB-PUB-090204-17; (absent) runx1<hg1/hg1> ZDB-PUB-090204-17
- cicb (capicua transcriptional repressor b): (increased amount) TU + MO1-cicb ZDB-PUB-140101-31
- chrac1 (chromatin accessibility complex subunit 1): (decreased amount) TU + MO1-chrac1 ZDB-PUB-140101-31
- ddx41 (DEAD-box helicase 41): (decreased amount) ddx41<sa14887/sa14887>; sd2Tg ZDB-PUB-210326-7
- atf3 (activating transcription factor 3): (increased amount) atf3<zf3482/zf3482> ZDB-PUB-200606-7
- clpxa (caseinolytic mitochondrial matrix peptidase chaperone subunit Xa): (decreased amount) la781Tg + MO2-clpxa ZDB-PUB-150511-1
- dre-mir-451a (microRNA 451a): (hemoglobin complex decreased amount) WT + MO1-dre-mir-451a ZDB-PUB-090310-2
- slc43a1a (solute carrier family 43 member 1a): (decreased amount) cz3325Tg + MO3-slc43a1a ZDB-PUB-150416-8; (decreased amount) cz3325Tg + MO4-slc43a1a ZDB-PUB-150416-8
- gfi1aa (growth factor independent 1A transcription repressor a): (decreased amount) la781Tg + MO1-gfi1aa ZDB-PUB-120927-6
- rab5c (RAB5C, member RAS oncogene family): (decreased distribution) WT + MO4-rab5c ZDB-PUB-200422-79
- sf3b1 (splicing factor 3b, subunit 1): (mitotic cell cycle arrested) sf3b1<hi3394aTg/hi3394aTg>; la781Tg ZDB-PUB-190714-3; (decreased amount) sf3b1<hi3394aTg/hi3394aTg>; la781Tg ZDB-PUB-190714-3
- mfap4.2 (microfibril associated protein 4, tandem duplicate 2): (decreased amount) mfap4.2<imb5/imb5> ZDB-PUB-200719-10
- osm (oncostatin M): (cell population proliferation decreased process quality) cz3325Tg + MO1-osm ZDB-PUB-250124-5
- tet2 (tet methylcytosine dioxygenase 2): (decreased amount) tet2<hsi12/hsi12> ZDB-PUB-211001-3; (decreased distribution) tet2<hsi12/hsi12> ZDB-PUB-211001-3; (increased accumulation intermediate cell mass of mesoderm) AB + MO1-tet2 ZDB-PUB-140303-33
- dock4a (dedicator of cytokinesis 4a): (dysplastic) WT + MO2-dock4a ZDB-PUB-170214-78; (decreased amount) WT + MO2-dock4a ZDB-PUB-170214-78

Phenotype: erythroid progenitor cell
A progenitor cell committed to the erythroid lineage.
Identifier: ZFA:0009015
Parent terms: is a anatomical entity; is a myeloid lineage restricted progenitor cell
